# FERMT3

Organism: Homo sapiens
Source: Harmonizome dataset Pathway Commons Protein-Protein Interactions
Set type: interacting protein
Association: protein-protein associations from low-throughput or high-throughput protein-protein interaction data
Measurement: association by data aggregation

fermitin family member 3. Kindlins are a small family of proteins that mediate protein-protein interactions involved in integrin activation and thereby have a role in cell adhesion, migration, differentiation, and proliferation. The protein encoded by this gene has a key role in the regulation of hemostasis and thrombosis. This protein may also help maintain the membrane skeleton of erythrocytes. Mutations in this gene cause the autosomal recessive leukocyte adhesion deficiency syndrome-III (LAD-III). Alternative splicing results in multiple transcript variants encoding distinct isoforms. [provided by RefSeq, Jan 2010] (NCBI Entrez Gene Database, 83706)

Genes (1043):
AARS1 ABCA1 ABCA9 ABCB1 ABCE1 ABCF1 ABRA ACACA ACACB ACAT1 ACLY ACO2 ACOT13 ACP1 ACSM3 ACTBL2 ACTC1 ACTN4 ACTR2 ACTR3 ADAMTS20 ADAMTSL4 ADNP AFDN AGFG1
AGK AGPAT1 AHNAK AHNAK2 AIFM2 AIMP2 AJAP1 AK2 AKR1C1 AKR7A2 ALDH18A1 ALDH1B1 ALDOA ALPK3 ALYREF ANKHD1 ANKRD17 ANLN ANP32B ANXA1 ANXA2 AP2A1 AP2A2 AP2B1 AP2M1
AP2S1 AP4B1 APOBEC3C APOE APP APRT ARAP1 ARCN1 ARF1 ARF5 ARF6 ARFGAP1 ARG1 ARHGEF1 ARID4B ARID5B ARL2 ARPC3 ARPC4 ASNS ATAD3A ATM ATP5F1A ATP5F1B ATP5F1C
ATP5ME ATP5PO ATP6V1B2 ATP6V1D ATXN2L BAG2 BAG6 BAHCC1 BICRA BLVRB BMP2K BOLA2 BPTF BRD10 BROX BRWD1 BUB1 BUB3 BYSL BZW2 C1QBP C4A CACNA1G CACYBP CAD
CALCOCO2 CALD1 CAND1 CAP1 CAPN1 CAPNS1 CAPRIN1 CAPZA1 CAPZB CAVIN3 CBFB CBL CBX3 CCAR1 CCM2L CCT2 CCT3 CCT4 CCT5 CCT6A CCT7 CCT8 CD2AP CDC26 CDC42EP1
CDK1 CDK5RAP2 CDV3 CELF2 CENPV CEP170 CEP55 CFAP91 CFL1 CHAF1B CHCHD3 CHD4 CHMP2A CHMP4B CIRBP CKAP4 CKAP5 CLEC11A CLIC1 CLIC2 CLIC5 CLNS1A CLSTN1 CLTA CLTB
CLTC CNBP CNN2 CNOT1 CNOT11 CNOT4 CNTN5 COASY COMT COPA COPB1 COPE CORO1B CORO1C CPNE1 CPSF2 CPSF6 CPSF7 CROCC CSE1L CSF1 CSMD2 CSNK1A1 CSNK1A1L CSNK2A1
CSNK2B CTBP1 CTR9 CTSD CTSH CYBA CYCS CYP2U1 DAB2 DACT1 DARS1 DAZAP1 DBN1 DDOST DDX1 DDX17 DDX18 DDX21 DDX24 DDX39B DDX3X DDX42 DDX47 DDX5 DDX51
DDX6 DECR1 DENND3 DENND6B DHX15 DHX16 DHX30 DHX58 DIAPH1 DIMT1 DIP2B DIRAS2 DLD DNAH8 DNAJB1 DNAJB12 DNAJC7 DNM2 DNMT1 DPM1 DRG1 DUSP15 DYNC1H1 DYNC1LI1 DYNLRB1
EBNA1BP2 ECPAS EDC4 EEF1B2 EEF1D EEF1E1 EEF2 EFTUD2 EHHADH EIF2S1 EIF2S3 EIF3A EIF3B EIF3C EIF3D EIF3E EIF3F EIF3I EIF3K EIF3L EIF4A1 EIF4A3 EIF4E EIF4G1 EIF4G2
EIF4H EIF5 EIF5B EIF6 ELAVL1 ELFN1 EMD EMG1 ENO1 EP400 EPB41 EPC1 EPN1 EPRS1 EPS15 EPS15L1 ERBIN ERLIN1 ERLIN2 ERP44 ESD ESYT1 ESYT2 ETF1 ETV3
ETV6 EXOSC1 EXOSC10 FAF2 FAM117B FANCM FARSB FASN FASTKD1 FAU FBL FDFT1 FEN1 FKBP4 FLNA FLNB FLNC FLOT1 FLOT2 FN1 FOSL2 FOXC2 FRMD6 FRMPD4 FSCN1
FUBP1 FUBP3 FUS FZD10 FZR1 G3BP1 G6PD GABRR1 GALE GALK1 GANAB GAPDH GAR1 GART GDI2 GEMIN5 GFPT1 GLRX3 GLUD1 GMPS GNAI3 GNB1 GNB1L GOLGA7 GP1BB
GPR158 GRB2 GSK3B GSTK1 GSTO1 GSTP1 GTF2B GTF3C4 GTPBP4 H1-1 H1-4 H1-5 H2AC1 H2AC4 H2AZ1 H2AZ2 H2BC11 H2BC12L H2BC13 H2BC14 H3-3A H3-4 H4C6 HADHA HADHB
HBA2 HBE1 HBG1 HBG2 HBZ HCFC2 HDAC1 HEATR1 HIP1 HIP1R HIRA HK1 HK2 HMGA1 HMGB1 HMGB2 HNRNPA0 HNRNPA1 HNRNPA2B1 HNRNPA3 HNRNPAB HNRNPC HNRNPD HNRNPDL HNRNPF
HNRNPH1 HNRNPH2 HNRNPH3 HNRNPK HNRNPL HNRNPM HNRNPR HNRNPU HOXA10 HOXB5 HP1BP3 HSD17B10 HSD17B4 HSP90AA1 HSP90AB1 HSPA1B HSPA5 HSPA8 HSPA9 HSPB1 HSPD1 HSPE1 HSPG2 IARS1 IDI1
IGF2BP1 IGF2BP2 IGF2BP3 IGF2R IGHG1 IL16 IL1B ILF2 ILF3 ILK IMMT IMPDH2 INPPL1 INSM1 IPO4 IPO5 IPO7 IQGAP1 IST1 ITGA4 ITGA5 ITGAL ITGAV ITGB1 ITSN2
JUN KALRN KANK2 KARS1 KCNG3 KHSRP KIAA0319 KIDINS220 KIF12 KIF20B KIF2C KLF10 KMT2A KPNA2 KPNB1 KRT1 KRT10 KRT16 KRT18 KRT19 KRT2 KRT31 KRT5 KRT6A KRT8
KRT9 LARP1 LARS1 LASP1 LBX2 LCN12 LCP1 LDHA LDHB LGALS1 LGALS7B LIMS1 LMNA LMNB1 LONP1 LOX LRBA LRP1B LRPPRC LRRC59 LSM12 LSM3 LUZP1 LYPLA1 LYPLA2
MACF1 MACROD1 MACROH2A1 MAGEB10 MAGI1 MAP1A MAP3K1 MAP3K5 MAP3K7 MAP4 MAP7D1 MAPRE1 MARS1 MAST4 MATN4 MATR3 MAX MBNL1 MCF2L2 MCM2 MCM3 MCM4 MCM5 MCM6 MCM7
MCTP2 MDH2 MDN1 MED12L MEMO1 MFHAS1 MIB1 MIDEAS MIF MPP1 MRGBP MRPL13 MRPL14 MRPL19 MRPL43 MRPS23 MRPS28 MRPS34 MRPS6 MRTFA MRTO4 MSI2 MSN MTHFD1 MTREX
MTRF1 MUC3A MUC5AC MYBBP1A MYC MYH10 MYH9 MYL12B MYL4 MYL6 MYO18A MYO1D NAA15 NAA38 NACA NAIP NAPA NAPG NARS1 NAT10 NAV3 NCBP1 NCOR1 NCOR2 NDUFA2
NDUFA5 NDUFA9 NDUFS1 NDUFS3 NDUFV2 NECAP2 NFIL3 NHP2 NOMO2 NONO NOP58 NPC1L1 NPM1 NPR1 NPTX2 NQO1 NRDC NSUN2 NTPCR NUCLEOLIN NUDC NUDT21 NUP155 NUP188 NUP205
NUP210 NUP214 NUP93 NUP98 OBSCN OLA1 OPHN1 OTUD4 PA2G4 PABPC1 PABPC4 PADI2 PAFAH1B2 PAFAH1B3 PAICS PALD1 PARP1 PCBP1 PCBP2 PCM1 PCMT1 PCNA PDAP1 PDCD10 PDCD5
PDCD6 PDCD6IP PDHA1 PDHA2 PDHB PDIA6 PDLIM4 PDLIM5 PDS5B PELP1 PES1 PFDN2 PFKL PFKP PFN1 PGAM5 PGD PGK1 PHB1 PHB2 PHF20 PHF5A PHF6 PHGDH PI4KA
PICALM PIK3R2 PIN1 PITX2 PKM PLA2G4A PLEC PLEKHH1 PLOD2 PML PMVK PNP POLG POLR1C POLR2C POLR3A POP4 PPA1 PPA2 PPIA PPID PPIH PPIL1 PPIP5K2 PPP1CA
PPP1CB PPP2CA PPP2R1A PPP2R3B PPT1 PRDX1 PRDX2 PRDX3 PRDX6 PREX2 PRG4 PRKAR1B PRKCB PRKDC PRMT1 PRMT5 PRPF19 PRPF3 PRPF4 PRPS2 PRR11 PRRC2A PRRC2C PSMA1 PSMA2
PSMA3 PSMA4 PSMA5 PSMA6 PSMA7 PSMB1 PSMB2 PSMB3 PSMB5 PSMB6 PSMC1 PSMC5 PSMC6 PSMD11 PSMD12 PSMD13 PSMD2 PSMD3 PSMD9 PSME3 PSMG1 PSMG2 PTBP1 PTGES3 PTPN11
PTPN23 PUF60 PUM1 PYCR1 PYCR2 QARS QKI QPCTL RAB10 RAB11B RAB11FIP5 RAB35 RAB5C RAB7A RAC1 RAC2 RACK1 RAD50 RAE1 RAG1 RALGAPA1 RALY RAN RANBP1 RAP1B
RAP2B RARS1 RAVER1 RBBP4 RBFA RBFOX2 RBM10 RBM12 RBM14 RBM3 RBM39 RBM4 RBMX RCC1 RCC2 RFC4 RFX7 RIMS2 RNH1 RPA1 RPA2 RPL10 RPL10A RPL11 RPL12
RPL13 RPL13A RPL14 RPL15 RPL17 RPL18 RPL18A RPL19 RPL21 RPL22 RPL23 RPL23A RPL24 RPL26 RPL26L1 RPL27A RPL28 RPL29 RPL3 RPL30 RPL31 RPL35 RPL36 RPL38 RPL4
RPL5 RPL6 RPL7 RPL7A RPL8 RPLP0 RPLP2 RPN1 RPP30 RPRD2 RPS10 RPS11 RPS13 RPS14 RPS15 RPS15A RPS16 RPS18 RPS19 RPS2 RPS20 RPS21 RPS23 RPS24 RPS25
RPS26 RPS27 RPS27L RPS28 RPS3 RPS3A RPS4X RPS5 RPS6 RPS7 RPS8 RPS9 RPSA RRM1 RRP1B RSL1D1 RSU1 RTCB RTRAF RUNX1 RUNX2 RUVBL2 S100A7 S100A8 SACS
SAMD9L SAR1A SAR1B SARS1 SART3 SBNO2 SCAP SCRIB SDCBP SDF4 SDHA SDHB SEC11C SEC22B SEC23B SEC24C SEC31A SEC61B SEPTIN11 SEPTIN2 SEPTIN7 SEPTIN9 SERPINH1 SET SETX
SF1 SF3A3 SF3B1 SF3B3 SFPQ SGO2 SH3RF1 SHANK2 SHE SIPA1 SIPA1L3 SLC25A1 SLC25A10 SLC25A5 SLC2A1 SLC3A2 SLIRP SMAP2 SMARCA5 SMC6 SMCHD1 SMTN SMYD4 SNAP23 SNAP29
SND1 SNRNP200 SNRNP70 SNRPA SNRPA1 SNRPB SNRPD1 SNRPD2 SNRPD3 SNRPE SNRPF SNU13 SNX19 SNX3 SPATA31H1 SPTBN1 SQOR SRI SRM SRP14 SRP9 SRSF1 SRSF3 SRSF6 SRSF9
SSB SSBP1 SSRP1 ST13 ST6GALNAC6 STAT5B STIP1 STMN1 STOM STON2 STRAP STX4 STXBP3 SUB1 SUCLG1 SUCLG2 SUPT5H SYK SYNCRIP SYNE1 TAF2 TAGLN2 TALDO1 TARDBP TARS1
TBC1D15 TBL2 TCERG1 TCP1 TDG TENM2 TEX2 TFAM TFRC TGM2 THOC2 TIA1 TIAL1 TINF2 TK1 TKT TLN1 TMEM131L TMPO TMPRSS11A TNFRSF18 TNPO1 TNR TNS2 TOMM34
TOP1 TOP2A TPH1 TPM3 TPP1 TPR TRABD2A TRAK1 TRAP1 TRAPPC3 TRIM28 TRPM1 TRRAP TTC9C TTLL12 TUBA4A TUBB TUBB3 TUBB4B TUBB6 TUFM TXN TYMS U2AF1 U2AF2
UBA1 UBA52 UBAP2L UBC UBE2L3 UBE2M UBE2N UBE2NL UBL5 UBR4 UBTF UCK2 UPF1 UQCRFS1 USP10 USP15 USP36 USP39 USP48 UTP18 VAMP8 VAPA VARS1 VASP VCAM1
VCL VCP VDAC1 VDAC2 VIM VPS26A VPS28 VPS35 VTA1 WDFY3 WDR36 WIPF1 XKRX XPO1 XPO5 XRCC5 XRCC6 XYLT1 YAF2 YARS1 YBX1 YES1 YTHDF2 YWHAB YWHAE
YWHAG YWHAH YWHAQ YWHAZ ZBTB18 ZBTB40 ZC3H18 ZC3H7B ZFHX3 ZNF106 ZNF354B ZNF541 ZNF586 ZNF703 ZNF740 ZW10 ZYX ZZEF1

Link: http://www.ncbi.nlm.nih.gov/gene/83706
